Compound: BLEOMYCIN
Organism: Homo sapiens
Source: DGIdb

Targets (16):
- SMAD2 (SMAD family member 2): NCI
- BLMH (bleomycin hydrolase): PharmGKB
- MAPK8 (mitogen-activated protein kinase 8): NCI
- F2R (coagulation factor II thrombin receptor): NCI
- CTLA4 (cytotoxic T-lymphocyte associated protein 4): NCI
- BRCA1 (BRCA1 DNA repair associated): NCI
- CCL17 (C-C motif chemokine ligand 17): NCI
- WRN (WRN RecQ like helicase): NCI
- AFP (alpha fetoprotein): NCI
- GSTM1 (glutathione S-transferase mu 1): PharmGKB
- ADK (adenosine kinase): NCI
- GJA1 (gap junction protein alpha 1): NCI
- NFE2L2 (NFE2 like bZIP transcription factor 2): NCI
- LIG1 (DNA ligase 1): TEND, TdgClinicalTrial
- PLAU (plasminogen activator, urokinase): NCI
- IFNG (interferon gamma): NCI
